ZNF572 (zinc finger protein 572)
Homo sapiens, ChEA3 tissue library, adipose

Content: genes co-expressed with the factor in samples of this tissue

Co-expressed genes (300):
RLIG1, NUDT21, EIF2A, NUP54, GDI2, ZNF501, TWF1, ETAA1, FKTN, NKAPD1, DHX40, RWDD4, COIL, PSMD5, RSL24D1, ZNF311, TMA16, EIF3M, GTF2H3, PIGK, AP1AR, ZBTB6, POLR2M, ARMCX5, EIF3E,
NAT1, DSCC1, CEP20, CBX3, PCID2, THAP1, BBS7, PI4K2B, RADX, ANKRA2, ZNF300, DARS1, TIPRL, PCGF6, ARMCX1, FASTKD3, DCAF17, PLRG1, RBM45, PGBD1, XRCC4, DERA, KATNA1, URI1, ELMOD2,
ZNF146, LNP1, OAT, ZBED8L, FBXO4, IFT57, MAP3K7, MTFR1, KIAA1586, BIVM, ZNF214, RAB8B, GSKIP, KLHL12, CPNE3, FAM218A, ZNF230, APH1B, MAGT1, MYNN, SMARCAD1, ASB7, FIGNL1, LRRC40, IFT52,
TBC1D23, ZBTB33, UTP23, RBMX2, GOPC, PRPS2, UFM1, RARS2, RARS1, GRSF1, ACTR6, METTL18, C4orf46, CNIH1, POT1, XRCC5, EIF2S1, SNX6, MBLAC2, CCDC77, CBX3P2, COMMD8, TMED2, HMGN4, CMTR2,
ZNF287, PFDN4, RPL6, EEF1G, TMX3, SRPX, RPL7, EFCAB7, ADPRM, AASDH, ZW10, AZI2, TMED10, MSANTD4, BZW1, FANCF, ZMYM1, PRKD3, CFAP300, ZNF502, TRMT11, CCDC43, BMI1, NCBP2, COX11,
TOMM20, ANKRD13C, RECQL, KARS1, ABRAXAS2, TCEA1, TBK1, IER3IP1, RPS23, FAM114A2, IFIT5, AP3S1, MTREX, RNF170, SLC30A9, BTBD1, INTS13, RPE, CAPZA1, BBS12, ASNSD1, DENR, RNF139, VTA1, RYK,
PRPF40A, ZFAND1, RPLP0, ZNF416, ALKBH8, IMPDH2, COMMD2, HSF2, YAE1, SRP72, COPB1, TMEM14A, PPP2R3C, THG1L, EIF4B, HAUS6, IMPACT, SHLD3, CCT6A, NPM1, LZIC, DDX20, IPO5, ZNF565, RPF2,
ZNF12, MKRN2, PRTFDC1, EIF3D, TXNDC5, NAA50, EIF3H, CCT8, ZBTB2, CHIC1, DIMT1, ZNF627, USO1, FBXO28, CCDC25, SNX14, SMIM10, TCEAL1, ELP2, SOCS6, POGLUT3, ZNF92, SET, POLR3C, ATP11C,
PIH1D2, FASTKD2, COPS4, SKIC3, ZCCHC10, SMAD5, ATG4C, C10orf88, POLR3G, PTGFR, MLF1, C6orf120, BBS10, ADD3, TRIM23, RAB3GAP1, DCPH1, LAMTOR3, ZNF112, MZT1, MGME1, LMAN1, RMI1, AAGAB, CGRRF1,
ZNF770, ARHGAP12, BFAR, IFT80, POLR2B, MANEA, ZNF613, SNRNP48, C1GALT1C1, DPY19L1, PRRC1, RAP2A, EIF3L, ARL1, RBM7, UBTD2, NIPAL2, ZBED8, TMED7, RANBP6, ACTL6A, MIS12, PUS3, RPL26, SELENOF,
TASP1, RPL14, TSN, CCDC89, NUP133, ZFP1, C2orf69, CARNMT1, PRMT3, RDH14, SLC35B3, GLO1, KCTD9, C18orf54, PDIA6, SF3A3, ZBTB1, ENOPH1, GORAB, GTF3C4, COPS8, PMS2, XRN2, SPCS3, SCFD1,
ZNF227, UFL1, TCEAL8, FPGT, ARFGAP3, MAGOHB, OSER1, EID2B, SLBP, ZNF597, GTF2E1, NXT2, PPAT, LRCH2, EEF1B2, JRKL, BIRC2, TBCEL, C1D, TFAM, GNG12, ZUP1, SFR1, PABPC5, PKDREJ
